axenfeld-rieger syndrome
Homo sapiens, Harmonizome dataset DISEASES Text-mining Gene-Disease Association Evidence Scores

An autosomal dominant disease characterized by abnormalities of the front part of the eye, the anterior segment. (Human Disease Ontology, DOID_14686)

Set type: disease
Association: gene-disease associations from automated text-mining of biomedical literature
Measurement: association by text-mining

Genes (57):
- PITX2 (paired like homeodomain 2)
- FOXC1 (forkhead box C1)
- NDST3 (N-deacetylase and N-sulfotransferase 3)
- CYP1B1 (cytochrome P450 family 1 subfamily B member 1)
- SMYD1 (SET and MYND domain containing 1)
- SLC13A3 (solute carrier family 13 member 3)
- HMGN2 (high mobility group nucleosomal binding domain 2)
- HSPA6 (heat shock protein family A (Hsp70) member 6)
- FOXP2 (forkhead box P2)
- PRSS12 (serine protease 12)
- SH3PXD2B (SH3 and PX domains 2B)
- UGT8 (UDP glycosyltransferase 8)
- LGR4 (leucine rich repeat containing G protein-coupled receptor 4)
- PAWR (pro-apoptotic WT1 regulator)
- FOXF2 (forkhead box F2)
- NEUROG2 (neurogenin 2)
- MEIS2 (Meis homeobox 2)
- ELSPBP1 (epididymal sperm binding protein 1)
- FOXQ1 (forkhead box Q1)
- CBX5 (chromobox 5)
- PLEKHG5 (pleckstrin homology and RhoGEF domain containing G5)
- PAX6 (paired box 6)
- KERA (keratocan)
- FOXJ1 (forkhead box J1)
- MNX1 (motor neuron and pancreas homeobox 1)
- POU1F1 (POU class 1 homeobox 1)
- ATOH1 (atonal bHLH transcription factor 1)
- MEF2A (myocyte enhancer factor 2A)
- CSRP3 (cysteine and glycine rich protein 3)
- DVL1 (dishevelled segment polarity protein 1)
- CLOCK (clock circadian regulator)
- FZD1 (frizzled class receptor 1)
- PLOD1 (procollagen-lysine,2-oxoglutarate 5-dioxygenase 1)
- MYF5 (myogenic factor 5)
- FZD4 (frizzled class receptor 4)
- ENPEP (glutamyl aminopeptidase)
- MAP2K3 (mitogen-activated protein kinase kinase 3)
- FGF10 (fibroblast growth factor 10)
- AMELY (amelogenin Y-linked)
- NDP (norrin cystine knot growth factor NDP)
- PITX1 (paired like homeodomain 1)
- AMELX (amelogenin X-linked)
- PBX1 (PBX homeobox 1)
- ELAVL1 (ELAV like RNA binding protein 1)
- FOXL2 (forkhead box L2)
- AKT2 (AKT serine/threonine kinase 2)
- NEUROD1 (neuronal differentiation 1)
- BMP7 (bone morphogenetic protein 7)
- MYOC (myocilin)
- IRF6 (interferon regulatory factor 6)
- MYOG (myogenin)
- COL1A1 (collagen type I alpha 1 chain)
- PRL (prolactin)
- FOXO1 (forkhead box O1)
- MYOD1 (myogenic differentiation 1)
- FLNA (filamin A)
- ERBB3 (erb-b2 receptor tyrosine kinase 3)
